Kinase: MAP2K5 (mitogen-activated protein kinase kinase 5)
Species: Homo sapiens
Database: KEA3, mentha library
Content: binding partners from mentha

Interacting proteins (31):
GRB2 XRCC6 PFDN5 MAP3K2 LNX2 SQSTM1 ASRGL1 ESRRA DDIT4L GCH1 SIRT3 MAPK7 MAP2K5 ENO1 PARD6A TRAF7 PRKCZ GUCD1 STAMBP ZNF620 YWHAZ RPL28 GSK3B ZNF426 CDC42BPB
HSP90AB1 MAP3K3 NXF1 PRKCI HSP90AA1 CDC37
